Set: Genes with an unclear effect on cellular senescence
Species: Homo sapiens
Database: CellAge

Genes (21):
- STIM1 (stromal interaction molecule 1): PMID 26257076
- CD40LG (CD40 ligand): PMID 30078020
- LIN52 (lin-52 DREAM MuvB core complex component): oncogene-induced senescence; PMID 21498570
- KSR2 (kinase suppressor of ras 2): PMID 23324396
- TGFBR2 (transforming growth factor beta receptor 2): PMID 30971692
- LMNA (lamin A/C): PMID 28483909
- IL1RN (interleukin 1 receptor antagonist): replicative senescence; PMID 12764021
- LRRK2 (leucine rich repeat kinase 2): PMID 30712480
- NR2E1 (nuclear receptor subfamily 2 group E member 1): oncogene-induced senescence; PMID 25328137
- PIK3C2A (phosphatidylinositol-4-phosphate 3-kinase catalytic subunit type 2 alpha): PMID 23324396
- THRB (thyroid hormone receptor beta): stress-induced senescence; PMID 17965546
- FOXD1 (forkhead box D1): replicative senescence; PMID 30933975
- ATG16L1 (autophagy related 16 like 1): PMID 22684298
- LEO1 (LEO1 component of Paf1/RNA polymerase II complex): replicative senescence; PMID 15791002
- SIX6 (SIX homeobox 6): PMID 26365380
- KDM4A (lysine demethylase 4A): oncogene-induced senescence; PMID 23168260
- EIF4E (eukaryotic translation initiation factor 4E): oncogene-induced senescence; PMID 21399233
- PIK3CA (phosphatidylinositol-4,5-bisphosphate 3-kinase catalytic subunit alpha): oncogene-induced senescence; PMID 21909130
- MITF (melanocyte inducing transcription factor): oncogene-induced senescence; PMID 28376192
- PTPN1 (protein tyrosine phosphatase non-receptor type 1): oncogene-induced senescence; PMID 25175024
- FGFR2 (fibroblast growth factor receptor 2): oncogene-induced senescence; PMID 19403560
